# SRF (serum response factor) (part 6 of 6)

Organism: Homo sapiens
Source: GTRD 20.06
Method: at least one ChIP-seq meta-cluster of the factor in the promoter, -1000 to +100 bp from the transcription start site

Bound genes, continued:
ENSG00000276685, ZSCAN20, MAST2, GNAO1, ENSG00000225446, ENSG00000228350, LINC02202, ENSG00000228952, TTC19, ENSG00000262660, DHX15, SUZ12, CHMP7, ASPHD2, HUS1, LMNB1-DT, GPI, PHTF1, SOX21, MAP2K5, TYMS, CDT1, ZNF497, SNORA70J, HIST1H3B,
AC069213.1, MYDGF, MTMR4, EPHA8, ENSG00000260249, IRX6, RITA1, ZNF45, FGF4, VARS2, RNU1-108P, TBL1XR1, AC064801.1, PMP22, CDC42BPG, TLCD1, RERGL, AC010536.2, DIAPH3, GBX2, TAP2, ENO1, ENSG00000238166, RPL7AP74, TTC28-AS1,
TRIO, CHDH, KDM6A, MGAT5, MCM3AP-AS1, RNF146, HACD2, AL451085.1, MBL1P, BAG6, ENSG00000266904, CBLC, CCDC152, AC005696.1, LINC02641, CDK5RAP2, ACO1, GSN, DOCK11, NDUFA11, ZNF511-PRAP1, H2AZ2, IRAK2, IL1R2, GEMIN6,
BRCA1, RSRC1, AL132712.1, UBE2V1P4, ENSG00000255326, ZBTB44-DT, TLR7, AC097372.1, AL160004.1, GTPBP1, CHCHD7, PIEZO2, MFSD11, DAAM1, ENSG00000235035, STRN4, ENSG00000243300, TSHZ2, ENSG00000280187, TRPM1, SNRPD3, ENSG00000130703, MIR3130-1, EIF4A2, ABCE1,
CHN2, POLR3F, ATP6V1B2, CHML, IRX2, ENSG00000259319, FASTKD1, ZNF7, DOCK3, ZNF614, BRSK2, RPL7AP60, ENSG00000250938, MAML2, AC022784.6, CDC42EP3, TRAF4, APOM, MAFG, ENSG00000250519, ENSG00000167774, MARCHF2, ACBD4, STIP1, RPUSD1,
PIP4P1, B4GALT5, MIR5091, ADGRF3, SLC1A4, GTF3A, LOC100420514, PLAC9P1, ST3GAL2, LRRC49, PRKG1-AS1, GLB1, AP000808.1, OTOR, C1orf50, ENSG00000259595, SLC13A3, TRGV5, AC004156.1, STX5, SAT1-DT, STK4, S100A1, PCOLCE, PRDX1,
PPM1B, HNRNPM, AL080317.1, ZNF230-DT, NKAIN3, NECTIN3, AC087516.1, GORASP1, CAPN1, TNFRSF10B, ZNF140, GPHA2, EMB, CCDC190, LOC101928266, CYP20A1, IARS1, GNPNAT1, AC009720.1, CHD6, MAGEF1, ZBTB1, PARL, SS18L2P2, VSIG10L,
APRT, RNF19A, SCCPDH, COX7B, SCAMP5, COG8, LOC101927847, ASCC1, LY6S-AS1, AC005972.3, UCK2, ENSG00000188002, NUDT16-DT, PDZD8, SFXN4, APH1A, ENSG00000180071, SEMA6D, GTF3C1, NQO1-AS1, CHODL, EEF1D, ENSG00000266302, ZBTB39, AXIN1,
KLK10, TUBB2A, ENSG00000185168, DCAF5, TMX4, RPL6, BORCS8, GDNF, ZNF449, RNF139, LIAT1, RBM19, AGK-DT, ANXA2R, XRCC2, OCLN, ENSG00000271380, CXXC5, TCP10L3, AC067930.1, TOB2, RAB2B, ENSG00000261220, POLDIP2, ENSG00000226819,
RFC1, FBXO32, KCNJ12, NPPB, NFATC2IP, ANKRD13A, AC012676.1, ARID2, NIBAN1, AL449266.1, CASKIN2, TBK1, PLEKHA5, DHH-AS1, ENSG00000260173, TPGS1, GUSB, CHST14, FZD1, ZMAT3, NUTM2A-AS1, IRX4-DT, SOCS7, PSMA7, MIR4449,
FRYL, TCP11L2, HOXA4, VKORC1L1, LYRM1, C1orf105, KCTD10, ATP6V0A4, ELP2, ULK4, AC027373.1, SRSF10, MATCAP1, TSTD1, SCG2, BCAR3, GKAP1, DNMBP-AS1, PLCL2, LGMN, SORCS3, POFUT4, ENSG00000221990, FTCDNL1, STARD7,
TRIP6, CBLB, LAMP2, FGF22, PCDHB10, AC002310.4, CHEK1, XYLB, PPP4C, TCF24, RNF138, AC145285.3, NUAK1, GNGT2, HHAT, KYAT1, ARHGAP45, ZNF559-ZNF177, ENSG00000243295, ENSG00000233081, PPTC7, PRTFDC1, KCNF1, ANXA2, DOCK2,
PSMD13, SH3GLB1, ATOX1, INIP, MC1R, BMAL2, H2BC8, IFT38, HS3ST3B1, BMP8B, ZBTB43, FAM131B, MIR4500, SMPD1, ENSG00000255432, LOC101927608, TAF8, KCTD14, DIAPH1-AS1, AC010735.2, MOG, ERN1, ATG2A, ENSG00000279673, MRPL2,
MEGF8, POLE4, RNA5SP240, ENSG00000249096, NBPF10, AL160291.1, FRG1CP, ENSG00000279422, SLX4, ARSJ, PTHLH, PPP1R26-AS1, FBXO31, OLIG3, SYN1, MATN1-AS1, ITGA9-AS1, AC087521.3, ZBBX, SPAG1, EFNA5, MYL4, AC073842.1, PRAC2, TM7SF3,
FAM181B, GAPDHP50, DDX46, SPRTN, ENSG00000251131, SHARPIN, SNTG1, ISLR2, ENSG00000225511, GIMAP8, SAMD13, NAA38, LCORL, SPOCK1, HOTAIR, CLTCL1, HEBP2, PDZD2, GPX4, RGL3, RASD1, TAGAP, CHIT1, TJP2, ENSG00000260657,
LSM11, ASAP1, RND1, ENSG00000226200, ZFTRAF1, ENSG00000226756, DSTYK, NKRF, POLM, PPP3CB, GLT8D2, ENSG00000264431, NT5C3B, HDGF, ACTN3, RWDD2A, ASB1, BCKDHA, TCF12, GPALPP1, PROS1, PHF14, RPRD1A, MED22, MIR548AQ,
SFPQ, PEX5L, SPATA31G1, AC016722.3, PDCD2, RAB12, HMGN3-AS1, SLC39A8, ARSA, ENSG00000279840, FOXJ2, PRPF4, CTNNA3, NOX5, LACTB2-AS1, ENSG00000250061, LINC02193, NDUFA9, GNG12, PSD4, AC068473.5, ZNF586, C12orf43, HCFC2, TP73,
CHD3, MIR3197, ZBTB9, SYF2, RRM2, AC096736.1, ENSG00000260669, UBE2C, CATIP, ENSG00000267477, WSCD2, ZNF304, ENSG00000281620, ENSG00000279014, RHPN1, MALAT1, ENSG00000272086, SEPTIN7P9, TOP2A, RESF1, CLCC1, SCRN2, PURA, PDRG1, MTIF3,
ENSG00000264300, AGFG1, KCNK4, CIAO1, OGFRL1, USP22, ZNF592, ALG2, ENSG00000263237, TSC2, METTL4, AXDND1, PIGM, ENSG00000260992, RNU1-8P, RNU4-1, CHID1, CHD8, ENSG00000235021, ZNF865, FAM117B, ZFHX2, DDC-AS1, MIIP, ZNF143-AS1,
CHUK, SLC39A1, TSFM, KBTBD6, ITIH4, ENSG00000215447, PTPN2, TFB2M, DMGDH, ENSG00000270876, MIR210, AC100793.2, AC078880.3, AL360012.1, PAF1, RB1, ARHGEF16, TCERG1, KIAA1549, TMED2, ENSG00000280916, MYO15B, TIPIN, ZNF607, TMEM38B,
BANF1, DUSP14, LARP4B-DT, NECAP1, RNF5, STX16, CFAP36, TMEM158, ODR4, CRKL, RPL34, ROBO3, POLB, TMEM51-AS1, H2BC15, ENSG00000250705, PSME3, FOXP2, TBPL1, RESP18, CRTAP, AC010761.2, LINC02213, C1QL4, TAFA2,
ZNF12, FBLN7, ZNF410, AC092143.2, DBNL, EPHA10, RNU6-611P, ENSG00000236711, ADGRE2, CXCL11, DYSF, MOGS, LINC00690, ENSG00000279613, FBXL14, LOC105372480, ENSG00000255093, IL4R, ATP7A, RPL11, TEAD3, CRPPA, PPP2R2D, ZNF653, MSL3P1,
HIP1, ACSS3, ESF1, PRKAR1A, ENSG00000267471, AL137009.1, ENSG00000224897, MARS2, TMA16, ITIH5, DCPH1, R3HCC1L, AC015726.2, BBS7, ZNF83, YDJC, CDIPT, ENSG00000279029, LOXL2, LURAP1L, CPM, NOPCHAP1, TRABD, UFC1, PLPP3,
THAP11, NENF, LSR, RPS24, TPR, PDIA3, CFAP97, LINC02777, ENSG00000224441, RPL23A, MIR4638, NIF3L1, ENSG00000279036, DDAH2, ARPC3, COL27A1, ENSG00000271335, ENSG00000257319, TCTA, SATB2-AS1, KMT2D, TXNRD2, ENSG00000247199, LTBP2, KIAA0232,
NCDN, NFKBID, UBE2O, C14orf119, SACK1D, AC011445.2, FABP3, DMTF1-AS1, ZBTB6, DGLUCY, AC034206.1, AC005519.1, ENSG00000272139, AC005394.1, GHRL, EAF2, ENSG00000256950, PGM5P3-AS1, SCMH1-DT, GPR146, FBXO30, LOC105371430, TRAV9-2, ZEB1, CELF1,
DCP1B, HLA-F, NOXO1, LOC101929269, SPDL1, UBR7, RPL26, GUSBP11, PURG, SCAF8, PRIMA1, ENSG00000258186, ENSG00000260103, RNF148, CADPS2, ZNF138, ZNF19, POLQ, ARHGAP29, MIR4531, ZNF79, EPB41L4B, SYNE3-AS1, LOC105379342, GATAD1,
ADAMTS13, CSNK2A1, AC009902.3, OAT, ENSG00000213058, ADA2, LRAT, CD101-AS1, ENSG00000224786, MIR6813, POLR3A, POLD1, NAE1, MIR1243, MAP4K1-AS1, NPR3, SLC2A4, PAXBP1-AS1, RANGRF, TMCC1-DT, GOLGB1, RBM18, GABBR2, EFCAB12, CILP,
ZBTB37, VPS25, ENSG00000267799, STEAP2-AS1, MIR4527HG, EEF1AKMT3, LL0XNC01-250H12.3, ATP2C2, APLF, BRAF, RILP, SRI, LPAR5, NRXN2, RERE, IL13RA2, TDRD7, NPTX1, MYZAP, GMFB, CHMP2A, GOLGA7, AIF1, TMEM128, UTP3,
AL590867.1, FKBP4, NBDY, AC091153.4, KPNA2, AL121906.1, B3GNT2, TXNL1P1, HCFC1, IL34, TTC39C, KHK, RNU5B-1, NEDD1, TIPE2, LOC101928782, KBTBD3, ENSG00000226085, EHMT2, EPHX2, ENSG00000273171, LOC100131496, ALG10B, AC103724.3, C20orf202,
TRIM47, CEMIP2, GLT8D1, LINC00184, EIF3H, MATN2, RPS18, RALYL, ICMT, ATG16L2, LOC105372710, SOCS6, ADGRL3, MIR1538, NEK3, AL133346.1, SH3PXD2B, RGL2, AP003119.3, C12orf60, MT-TC, SFI1, RSU1, CCR1, ABHD2,
ENSG00000120341, ENSG00000269533, AC008764.6, UBTF, HCCS-DT, PPP2R5B, ANGPTL4, PGD, SYNE4, ALDH3B1, POLE3, WNT5B, KCTD7, TOMM40L, ZNF223, ENSG00000231840, EFL1, LOC101927661, STKLD1, QSER1, SMAGP, ADAR, DPYSL3, ZNF24, CREG2,
RHOD, ENSG00000229291, ATP5MJ, ENSG00000253798, PSENEN, RHBG, APBA3, AC112220.2, AC007950.2, ZNF611, ENSG00000258665, SHTN1, DSN1, TMEM144, REEP1, ZDHHC23, WDR75, SBK1, AP004609.1, CHMP6, NPY2R, DPH1, ENSG00000230310, UBA5, AKAP5,
ZSWIM6, ENSG00000254979, IGHV1-3, MUL1, RPL36, ENSG00000260420, PBXIP1, DOP1B, SUCLG2-DT, MIR148A, UPB1, AC106795.2, ST20, AZGP1P1, PDZD11, CD300A, GTF2H5, HEATR5A, ZNF875, ENSG00000280717, CDH23, PCSK1, CAV2-DT, ENSG00000187952, TTC21B,
BICRA, ENSG00000279306, TAB1, ENSG00000177337, PPP1R10, B3GLCT, AL512288.1, BLTP1, ABLIM2, FAM199X, ENSG00000279631, AL691403.2, SNX29, AC009522.1, CUTA, AL450344.3, AP002856.3, RIMKLA, HIRA, RNF32, USP19, AC012456.2, TMEM175, ERICH6-AS1, CROCC,
ENSG00000254271, STAT4-AS1, COQ3, MAML3, SHOC1, ATP5MFP1, RABEP1, POGK, LSG1, DPAGT1, ENSG00000213526, ABCD1, PNMT, SCN1B, ZNF664, ALG1, COXFA4L3, RNASEH1-DT, TSPAN9, ENSG00000276678, ODF2, PLEKHA8P1, PNO1, MARF1, SESTD1,
TIPRL, NFIX, MIR2113HG, FAM120B, HGD, RNPC3-DT, ENSG00000257129, AC022201.2, ENSG00000224467, AC011472.3, ENSG00000227907, PRRG4, GPR3, ENSG00000279393, NGFR, AC007637.1, ENSG00000280304, RUFY1, ENSG00000283549, KCTD11, DUSP7, UBA6, ENSG00000203706, RAET1E, ZFP41,
ENSG00000224647, MIR4740, SDC1, UBE2Q2, SUPT5H, AGBL5, SEC22A, AL023881.1, SLC5A3, SNX9, RAD52, GAS6-DT, FSTL4, ENSG00000242136, SNORA74C-1, MDN1, TMEM192, FCHO2, ENSG00000229119, EFHB, ARHGEF11, POU6F1, AC092720.1, Z93930.2, HIPK2,
IGHV1-24, LPCAT4, LHB, UPK3A, GPAM, AC062015.1, MKRN3, EFNA3, TPM1, TRAV13-1, FAM162A, GDAP2, CAMKK2, PTENP1, RRP1, CLVS2, TLX3, UGP2, ENSG00000176700, NINL, SACK1B, ENSG00000255236, RHOG, PPIAP68, SFTA2,
GCOM1, ARL2, DZIP3, CHAF1A, PFN4, ENSG00000267059, RNU2-37P, AC068205.1, TWSG1-DT, MRPL49, CD53, PKMYT1, NAA10, SLC22A16, ZNF319, MYL5, TBC1D2, TRAPPC11, TARBP2, GCNT2, PPM1K, AC004854.2, MTRFR, LGI2, EDF1,
LINC02572, XPO4, ALDH1L1, TTF2, MEOX1, PURB, PDXDC1, TMED7, OSR2, PHF8, ENSG00000266955, RING1, MYO5A, ZDHHC11, OPRD1, FGFR3, ENSG00000253395, AC244517.11, ENSG00000259899, ENSG00000271230, C3orf80, TRNT1, TGIF1, CRLF3, EGFL7,
AOX1, P3H3, AC009487.3, FADS3, ENSG00000279446, MRAP2, AIMP2, GSDMD, AC012507.3, ACAA2, AC006960.3, RIPK1, DDX49, ILRUN, HNRNPUL2, ENSG00000256632, SCGB2A1, AL162231.2, RNU1-1, AL109945.1, IL1R1, TGFBR3, PMAIP1, CBR4, ATXN3,
FHIP1A, HIGD1A, RNF214, TRBV2, AEBP1, VMA22, ZCCHC10, TEX30, PRH1, RHBDD2, B4GALT4, KPNB1-DT, ARL14EPL, SCAMP3, ENSG00000276116, UXS1, DTYMK, ITGA11, BMP8A, WTAPP1, RNA5SP158, TFR2, ZFP69, AC074032.1, WDR86-AS1,
FGF14-AS2, FANCA, RFTN1, TMCO2, ENSG00000267396, CDK12, IGLV1-47, MRPS12, LINC03146, AC003009.1, BRDT, C2orf76, TAF6L, GABPB2, AL132857.1, CETN2, FBXO45, TSPEAR, HOPX, ENSG00000230612, ZNF391, CD55, MMP25, PGBD2, UBAP2,
NHLRC3, MSL3, STAT2, HECTD1, COA5, CORO2B, PKD1, RAB1A, MRFAP1L2, TFG, VTI1B, CRELD2, TMA7, TBC1D24, PSAT1, MAN1A2, NIPA2, CYC1, AGPS, PMS2CL, HOXC-AS2, EIF2B4, TMEM161B-DT, DSE, ENSG00000214077,
FOXP4-AS1, SMAD7, FAM86HP, TTC23L, ENSG00000267110, PCDH17, FSD2, PROSER1, ENSG00000273860, STX5-DT, FASTKD5, BTAF1, HNRNPUL1, INAFM1, PCSK6, GTF2IP4, AL353708.3, MTPAP, DRAXIN, FKBP3, POLRMT, KCNK5, LRRC41, TACO1, ENSG00000279609,
ENSG00000232022, GRP, ENSG00000256377, UBE2Q2P6, DAPK2, PTPRB, MAEL, CYP4Z2P, SUMO2, CALM3, CAPN5, TRIL, PLD1, RCAN2, MESTIT1, LINC02325, ENSG00000224465, LAMB2, CNIH2, EDC3, AC096920.1, AOAH, ENSG00000267676, ADGRB3, GALNT4,
AL049796.1, STRBP, AC007601.2, SLC34A1, COLEC12, ENSG00000265690, AC012366.1, LHCGR, NOL3, IVD, TMEM26-AS1, LMCD1, KBTBD11-AS1, ENSG00000234494, NSD2, ARMC12, KRT8P12, SEPSECS, MCM10, DLX2-DT, NAPB, DOCK6, RPP30, WRNIP1, HMGB3P22,
SOX18, LCT-AS1, TLE6, GPHRB, SDF2, ENSG00000202344, ANXA3, TP53I11, GRM1, ARL3, MIR4520-2, CAPG, MIR4448, ZNF687, LINC02846, AKAP7, MIR3190, MRPS18C, HLF, USP47, TRAV16, USB1, MED30, ENSG00000256164, PITX1,
KCNMB4, MIR1915HG, RPS14, DPY19L3, TBC1D16, MRTFA, ENSG00000237054, GREB1, CHRNB2, ENSG00000198618, TIGD7, AIG1, SLC24A3, NPC1, AL590787.1, NLGN1, CRYGN, C19orf25, SLC17A7, TMEM14C, CSTF2T, DNAJB1, TXNDC12, GNA15-DT, LINC02168,
TRAV35, ZNF302, CTSV, RN7SL45P, ENSG00000235079, MCTP1, LOC124903667, ZFPL1, AP002478.2, FAM227A, CCDC51, GPC4, TTC39A, COX5A, NUCB2, ENSG00000253695, ESCO1, GATA6, EMC6, HSPA1L, ATP23, EPHA4, CYLD, TMEM161B, WDR93,
AC004832.5, WDR53, ENSG00000235790, MIR203B, DIP2B, NBPF11, DENND5B-AS1, DPEP2, ENSG00000253111, PCDHB2, LOC124902453, DNAAF19, AL449423.1, MTND5P30, TSKU-AS1, FBRS, MICU3, AP3S1, ACSM1, SATB1, MAPK12, SPRR2C, AC093677.2, GALK1, SRCIN1,
SLC4A1AP, FBXL19, WDR86, MEIOC, AC006449.6, CELSR3, EVC, ITSN1, FITM2, ZNF44, ENSG00000259066, GRPEL2, MTM1, SNX17, AKAP9, CDCA2, ENSG00000248503, EFCAB10, SLC39A4, AP3M1, AC114956.1, Z98752.4, NME6, ENSG00000178081, CDC73,
FHOD3, IKBKB-DT, ID3, NDST4, ADRM1, MYSM1, SNORD14D, PRRT3-AS1, RUFY3, ENSG00000249264, RAB30, BUD23, ZNF493, PIGA, SEC62, ZNF582-DT, SLC8B1, CALCB, SLC6A1, BRWD3, RAB33B, PTPRT, PUDP, RPGRIP1, AL359764.1,
NMUR1, IQCH-AS1, MAGOH-DT, CYREN, NRSN2-AS1, MOV10, PCBP4, PCDHGA11, UFD1-AS1, PCDHB4, MEST, ZNF649, LOC124900291, CHMP5, PSME4, SINHCAF, ZCWPW1, COG1, DPF1, RAD23A, PHF21A, PARP12, SDHAP2, NUCB1, UQCRQ,
SLC22A3, AC010325.2, E2F1, ENSG00000279397, EPHB6, ZC3H4, BRPF1, EBF1, ABHD17B, LAPTM4A, RICTOR, NME9, NEPRO-AS1, ENSG00000278966, ZNF136, TPH2, RNF157-AS1, HMGA1, ENSG00000232903, COL4A1, AL512598.1, DPYD, CENPT, JPT1, GNA11,
ENSG00000250654, SCO1, ADAM22, NIBAN2, GLIPR1, LOC124904890, SQOR, MITD1, LIMK2, CXCL12, MCTS1, ENSG00000267416, SLC35B4, CEP131, MIR3928, ZBTB11-AS1, ENSG00000159247, ENSG00000272657, NAALADL2, ENSG00000235924, IL15RA, MIER1, LINC03011, ABHD11, MED9,
GTF3C3, ENSG00000278934, ENSG00000254481, MRPS10, ENSG00000279879, MBNL3, FAH, SMYD4, A2ML1, LRIG3, AC211476.2, SERINC5, RNF220, DDIT3, CLCN3, ZNF236-DT, MYB, GJD2, ZNF765, LOC112268173, SERTAD4, XPO7, SMCR8, STK17A, COMMD10,
COX6B1P7, AL354919.2, P4HA2, PLEKHH1, TRAV29DV5, VCL, MAPK8IP3, SLC14A1, PRDM16-DT, MITF, LYPLAL1, AC090415.2, TMSB4X, BAD, PKIB, SNX12, SLC25A39, WDR82, MIR3659HG, NCR2, TRUB1, AC012073.1, ADIPOR1, HECW1, SIRT3,
PPIB, LOC400622, TMED1, RAB15, RANBP1, ENSG00000229666, RNF103-CHMP3, D2HGDH, FAM78B, MIR548X2, ANKEF1, TGOLN2, MBD2, ENSG00000248727, AL136131.2, GIMAP5, LINC01409, RBM8A, IPPK, PAQR4, ZNF248, NDUFV1, RAB10, ENSG00000253445, RAB18,
NEMP2-DT, USP54, QNG1, PKD2L2, CNKSR3, AC145285.6, SON, IER3IP1, HEMK1, LINC01485, ENSG00000283352, AC134349.1, MYCN, MTA2, IL20, GRN, KIAA0586, AC018653.1, SGMS1, FOXK2, UFSP2, PLXNA4, TRAP1, ENSG00000229931, BCL2L14,
MRPL16, STK32A, RN7SKP114, AC009163.7, MIR99AHG, SLC28A2-AS1, PRSS35, ENSG00000237398, LOC124904769, CTRL, ZNF674, DPM1, MOB3B, DNAH10, PSMB6, LOC101926948, MTMR7, COL9A2, CNIH3-AS2, LOC101927839, PMPCA, ARL5A, ST3GAL5, TIMM21, ENSG00000272721,
GMDS, NUP205, ENSG00000233836, IFNWP19, SLC25A10, ATOSA, SPESP1, UCK1, ERO1B, OXR1, ENSG00000254973, EPHA1, CSE1L, MAP4, QRFP, AIF1L, AC008572.1, CD81, RNPS1, ZCCHC7, ENSG00000164616, CCNI2, MYOM2, BRD3, KDSR-DT,
KIAA1191, ENSG00000227543, PAQR8, HEXIM2-AS2, LZIC, AKAP19, VIM-AS1, LRCOL1, C17orf113, LATS1, BCL11B, RABL2B, MTCP1, ZNF256, NR4A2, HDLBP, MAPKAPK5-AS1, SPAG8, LIPE, LIG1, PLEKHB2, AC139149.1, POLR2J2, PDXDC2P, HMX3,
GBX1, MAP4K3, ENSG00000258982, BTBD8, ENSG00000258539, ZNF475, CYLD-AS2, RHPN1-AS1, GMPPB, ENSG00000258446, CLEC2D, SNHG20, CLCN6, WDR47, MPZL2, XTBD1, UBA52, IL10RA, CAMK4, EARS2, ENSG00000255182, ENSG00000258658, GLIPR1L2, GFER, TMEM106C,
SEMA6A, MIR4276, TMEM222, ANKRD2, HADHB, LGI3, SYT17, SLC60A1, NASP, GGT6, IGFBP3, ZDHHC1, COX11, LSM4, CYB561D2, RRP1B, EIF2AK4, SNRPN, UVRAG, STK36, KLHDC9, ENSG00000205360, UBA6-DT, ZFYVE1, HTR1A,
EFNA2, EDAR, TMEM145, RAB3IP, DSTN, ZNF799, ENSG00000239911, RABGGTA, DYRK2, CLDN10, PIGU, ZNF561, ADCK1, AC129492.2, TLCD3B, DONSON, RGS5, DLGAP2, CRYZL2P, TMEM141, AP1S3, AP5S1, PDGFRL, LMAN2L, LOC101927259,
MYO7A, ALG1L9P, LINC01480, ABHD3, KIF20B, PCM1, ENSG00000256035, ITIH3, ABCC1, NKAP, GJD2-DT, MED18, KLF16, ANKRD31, ARHGAP10, ZEB1-AS1, AC091212.1, EIF1P4, SMC6, KCNJ11, DDR1, HIGD2A, DFFB, ENSG00000261884, ENSG00000227589,
LINC01144, NCAPH2, SLC41A1, RUSF1-DT, CLMP, GRB10, ZNF195, TAF3, DZIP1L, THOC7, CPNE2, AP2M1, SAMD10, MIR4783, ELP3, CCT6P1, AC034102.3, ENSG00000249226, MTUS1-DT, TECPR1, FANK1, USH1G, FN3K, SNRPB2, AC109462.3,
ZNF43, SCUBE3, PHETA1, MIR6856, AL592494.2, ACYP2, IQGAP1, NIPAL2, MIRLET7A2, LMLN, APLP2, NME2, MORN4, CACNA2D1, RPS20P29, HCN1, ENSG00000196295, SEC61B, MOB1A, SNX13, TTLL5, LYN, CACFD1, ULBP2, MORC2,
FNDC3B, IST1, SNRNP200, ZBTB38, LINC02522, FCER1G, ENSG00000224701, ZNF175, SPOP, ZCWPW2, CEP15, NR0B1, VGLL4, H2AC11, PSTPIP2, BRD7, ENSG00000228144, COPZ1, C12orf57, ZNF114, PRMT3, GPR161, ENSG00000230910, AC021549.1, ARFGEF1-DT,
ZFP37, RN7SL736P, DLX4, AC005757.1, ARHGEF2-AS2, TERF1, ENSG00000274605, ZFP3-DT, ANKRD46, NSUN6, ENSG00000240777, SLC25A6, ZNF516-DT, PROCA1, BTBD19, ZNF564, ENSG00000228590, SEMA5B, ENSG00000262304, THSD7B, EXOSC8, ENSG00000272282, SLC25A5, LINC02493, ENSG00000278593,
ZNF425, AC127496.3, CCDC150, EGLN2, CFAP77, LINC02889, GINS1, ENSG00000245281, MORN2, NRAV, LOC105372430, ANAPC15, RCN1, SNCAIP-AS3, KIAA1143, DYNLRB1, PTGFRN, FAM171A1, USP34-DT, GHR, CHD7, MCRS1, GMIP, DTX4, RNU4ATAC16P,
IKZF3, CSTPP1, MSH2, REPS1, ENSG00000267280, ENSG00000106540, DBF4, AD000671.3, ZNF549, ZNF148, PPP1R15B, USP2-AS1, STAT6, LYPLAL1-DT, FBXO34-AS1, CPT1B, TRMT2A, SLC41A2, AC010319.5, CHCHD6, ENSG00000270504, ENSG00000214222, SIRT7, RBBP5, ENSG00000197912,
ACHE, KRT8, DZANK1, MRPL22, PSD, ENSG00000227028, TP53, TNNC2, ITGB2, ARHGAP1, ZKSCAN4, CBX3, IFT140, TET3, PPCDC, BZW1, ZNF445, PPP1R3B, ENSG00000244065, TRIM17, DPP9, CCNB2, PPP1R35-AS1, PCMTD1, FZD9,
HTR4, FCSK, ZNF703, PKP4-AS1, ENSG00000249540, GSX2, ENSG00000228274, AL450992.1, MRPS11, PABPC4L, AL358472.4, ZNF426, UGT8, FSIP1, NRTN, FRMD5, PROC, RANBP3, IQSEC3, ENSG00000280671, SFMBT2, CDC25B, WARS1, TK2, PFKFB2,
RNF145, SIRT1, THOC5, MIR4421, ENSG00000268750, TTYH3, COPRS, KCTD12, PTPRK, RASL10B, ENSG00000266718, SLC39A9, CORO7, RBM15B, HRCT1, PIERCE2, MAP1LC3B2, MXI1, EXTL3, ASNSD1, CCDC28B, PPFIBP1, HDAC2, ABCD4, PCDHB8,
KLC1, BDH1, HSPB1, ENSG00000258325, MRPS23, QDPR, SUPT3H, ATP8A2, DOK4, UBE2E3, MYO1H, CNKSR1, MIR1289-1, PCSK2, LINC00523, KIAA0513, HACE1, GGPS1, FCGRT, DPP10, MIR6790, CNBD2, NFU1, AC074044.1, ST8SIA5,
LNPEP, GP1BA, RPL23AP82, AP002433.1, ENSG00000267533, TRIM69, FAM8A1, TUBD1, CSNK1G2, LINC02525, CHMP3, C2, CD248, RASGRF2, KIF13A, BCL2, ZNF570, CEMIP, TEX264, GRAMD1C, FRMD6-AS1, EXOC2, PARK7, ZNF569, ENSG00000227438,
P2RX4, HOMER1, USP35, PRMT1, CFAP52, SCN9A, VAMP4, TMEM254, ENSG00000225386, LPGAT1, ANO1, USP28, SPATS2L, AKAP17A, ZNF558, PLEKHH2, ZNF354A, DEPDC1B, ENSG00000230185, FBXL8, PROM1, AC091736.1, DGCR5-1, OLFML2A, CMC1,
CAPRIN2, PRKAB1-AS1, PTPN14, SIGLEC10, AHCTF1, MIR4500HG, RASSF7, AC092117.1, RAPGEF1, MYH10, MRPL35, ADAM29, LINC02541, KLF3, CIB4, ZNF555, ATF3, NUDT3, PSMA2P3, GDPD5, PYROXD1, SLC30A3, CUL9, TRBV9, ZIC1,
TXNDC17, FGFBP2, SMAD6, CRABP2, CAMLG, DYNC2I2, MED26, KCNA2, AL731577.2, L3MBTL1, DENND1C, NLK, LOC100287290, MIA, AC097639.1, TTYH1, SLC4A5, LINC01168, LOC124902888, ENSG00000260031, PCED1A, OPRL1, COPZ2, NSUN3, FAM110A,
TIMM8B, PCDHGA6, PPT2, ENSG00000262879, STX12, MICOS10-DT, UNC119, AANAT, ENSG00000250914, SKAP2, HTR5A, ENSG00000281348, ZNF385A, HIF1AN, TMEM44, CRLS1, PKNOX1, TOX2, RNF10, ENSG00000232057, MCCC2, AKR1D1, SAXO5, MYBBP1A, RGS20,
RPA1, RAB7B, RNU4-63P, ENSG00000276958, RRP9, DLL4, MIR6745, ALOXE3, LOC100130612, OTUD7A, ZFTA, MTMR9LP, KRT73-AS1, PCMTD2, CACHD1, KIAA1586, JUP, DUS4L, NTN1, DDX39B-AS1, ZNF644, BCKDHB, ZFP36L1, ENSG00000232912, HECW2,
C15orf61, SMG6, RCCD1, ENSG00000231703, HERC4, OS9, ARPC1A, TBP, EMSY, TRAPPC8, USP20, PHACTR3, GHRLOS, ALS2, FRMD8, DAGLA, CFL1, PATL1, PYM1, ENSG00000264148, ATP5MF-PTCD1, BRD8, AC008280.3, LMNA, DST,
EYA2, DNAH11, RRAGD, PITPNB, HSBP1, PGM5, PFAS, PRO1804, SLC14A2, MYCBP2-AS1, MESP2, HOMEZ, SP100, CERK, AC079313.2, ERI3, XPNPEP1, RNU6-951P, DMRTA2, DCLRE1C, CBR3-AS1, CNPPD1, LOC283299, ENSG00000272772, STARD13,
YBEY, AC118754.2, ENSG00000270316, WT1, GRK3-AS1, MRPL23, C5orf15, ENSG00000249249, TMEM134, PPWD1, ENSG00000262691, KCTD16, MYO9B, ENSG00000234350, GVINP1, PABPC1L, ENSG00000225795, TNFRSF14, RNU6-841P, POLR3C, ENSG00000255663, ZNF407-AS1, R3HDM4, AMOT, ENSG00000259774,
AK2, CA2, TTC23, GARS1, ENSG00000231933, RPF1, ESAM, MFN2, CSTF1, DRC5, TBXAS1, ENKUR, LOC101927687, USP38, ENSG00000278077, FGFR2, CTDSPL2, RAP1GDS1, DUSP19, EEF1A1P25, TMEM177, RNF135, PLCE1, HPF1, ATP13A1,
AC108102.1, CLDN11, CD164, CIT, MIMS2, UTP4, GDA, KMT5B, MYEF2, HIPK1, ZNF606-AS1, ENSG00000233225, VAPA, LOC124906892, ENSG00000264920, COX7CP3, HCG20, TRAF7, CHM, EAF1, COMMD9, BCR, TIA1, PCDHB5, LINC01018,
ENSG00000259577, EPCIP-AS1, NAT9, JAKMIP2, RPL27, AC005609.5, AC011005.4, PHF20L1, DGAT2, MIR3678, ENSG00000281571, ENSG00000241991, SLC71A2, ENSG00000267740, PDPK1, MIR100HG, AL359878.1, STRADB, PEX11A, ZNF25, NDUFAF4, RN7SL3, LOC124902860, ENSG00000279576, ARHGAP18,
SLC4A3, ENSG00000280987, NPHS2, DRD4, MELTF, AC137630.3, SLC29A1, HTT-AS, ENSG00000279114, AC106028.2, AC005736.2, SLC25A44, SVIP, TNK2, NETO1, AC078802.1, TTLL7, HAND2, ZBTB44, ZNF771, CBY1, PPP1R3C, CAMK2N1, ALAS1, RAD54L,
TSNAXIP1, CBX2, AL583722.2, NUP88, CRBN, METTL18, PRR3, ENSG00000277108, UBXN6, HNRNPF, FNTB, PAK2, SKP1, RFESD, ANKRD39, TMEM106A, PEX26, AP000894.4, BARHL1, CLGN, LCN10, EPM2A-DT, AC020559.1, ISY1, VEZT,
HARS1, FAM169BP, VPS29, RPS25, SLC46A1, ENSG00000250299, ENSG00000260923, DGCR2, INTS9, EDDM13, CPE, AC005609.4, GAK, ENSG00000204053, ZNF641, L1TD1, TNKS, RN7SKP9, ENSG00000234928, INTS4, DNAJB5, GC, CAP1, RPL23AP21, LITAF,
PRPF19, STARD5, GBE1, LCA5, TTI2, AGO3, ARMC9, RABL2A, KCNB1, ADCY1, U91324.1, RPRD2, SNORD46, ZNF3, MIR1225, ZNF721, HCG27, LOC100128993, DNAJC18, RPS6KA6, ZMPSTE24, CD47, EAPP, AC026620.1, ENSG00000267592,
BBOF1, AC103564.1, NCOA2, ATP2A2, PIGH, EPHX1, GTF2A1, CDS2, LAMTOR5, PCDHGA3, TIGIT, DHRS7, CBLN3, ENSG00000179101, ATG13, RUVBL2, PEX3, AP4E1, EXT2, TBC1D10A, AL158835.2, DDX18, GNB5, INSR, ZNF582,
TLN2, NR2F1-AS1, ENSG00000279884, SMYD3, GAREM1, RXFP4, NBPF1, AP001178.1, DIS3L2, ENSG00000166848, PDE4B, MRGPRF, WBP2NL, RAB42, AL121790.2, ENSG00000271938, MIR3621, PSMD7, AC007663.3, DOK5, ZNF818P, AC133552.5, ADAM11, PRSS22, AC243571.2,
JCHAIN, ILK, LMNTD1, SRRT, NAMPT, ANXA11, PDLIM3, HAAO, SNORD113-2, SEMA4B, FMOD, SEMA6C, ENSG00000224988, KATNAL1, PPP2CA, H2AC17, ENSG00000236751, ST8SIA1, AC007228.1, PCDH15, ELAC2, ANO8, ENSG00000280440, WASHC3, ENSG00000255819,
MYCL, NAA15, RAB23, NDUFV1-DT, COQ10B, COX10-DT, TTBK2, ENSG00000238290, TSTD3, HCP5, AC004895.1, NEU1, PRXL2B, ENSG00000268186, FXN, ENSG00000271538, TMOD1, LOC101929566, DBP, APC2, ENSG00000240667, AHI1-DT, HEY1, LINC02982, AC091271.1,
RNF123, SNORD42B, SURF4, POP7, IQCC, HMGN5, BRD1, CD72, ARMC5, ENSG00000274293, ZNF572, KIFAP3, SMCO4, COL15A1, ENSG00000258633, AC025754.1, AGPAT1, AC010980.1, LINC00620, CCNB1IP1, NEDD4L, PDXK, AC012485.1, CCR5, UST,
RNU6-826P, ENSG00000272677, PRR14L, EHD1, KLHL10, PLPPR2, ZNRD2, ZNF91, DDX21, AC008760.2, FOCAD-AS1, PRCC, CLP1, BCL3, TMC5, B2M, AZI2, GABRB2, SNHG10, ACKR2, MYL7, TUB, ENSG00000237863, SYPL1, ADD2,
SMG7, ORM1, ENSG00000279689, SLC23A2, BAX, LIFR, P4HTM, LMAN2, WNT9A, FXR2, ENSG00000176124, EXOC6, DSP-AS1, LINC00605, AL157813.1, PATL1-DT, DNM3, SLC49A4, ROGDI, FREM2, LINC02550, ERLIN2, ROR1, SETD5, ENDOG,
KBTBD4, CHRAC1, ZFP14, PRDM14, TRAV8-3, AL138767.1, AL365295.1, ACTR5, AL645608.8, ENSG00000281162, CIDEA, SNORA24, MMP2, TAF12, AL445288.1, ENSG00000253234, ZDHHC18, IL23A, JMJD4, RPL18, AL158152.2, TCF7L1, IL18R1, ENSG00000263125, SLCO4A1,
AC005288.1, LIN9, RABGAP1L, FAM225A, LINC01716, TRIM28, LINC01504, LINC01347, CDK9, NTM, ARPP21, DHX33, IFT122, RPL5, RN7SL82P, NOL12, SLC12A9, ANKRD20A5P, CCDC97, AC103808.5, IFITM2, SQLE, PRELID2, ZNF217, COP1,
ENSG00000282199, ENSG00000283263, TM2D3, TMEM150C, BYSL, SMIM12, LTO1, AL161669.3, PLCB2, ENO1P1, PDCD6IPP2, SLC37A3, ENSG00000264070, SRC, ZKSCAN5, AC093010.2, DACT3, ENSG00000248347, AC002551.1, YPEL1, ENSG00000223419, ENSG00000213866, NR1H3, ZNF501, AC079336.1,
GPATCH2, ELOA2, PFKFB3, ZNF274, FAM66B, AC012081.1, WDHD1, NFIB, TBKBP1, DOCK5, TPK1, SURF1, RTL10, RARS2, NPPC, BSN-DT, CASTOR3P, PCDHGB2, RNF32-DT, SPACA6, FAM193B, ZBTB25, JSRP1, ADGRA3, LARP7,
MAP6, EPB41L4A, POU6F2, EIF3J-DT, SDCCAG8, ENSG00000250417, NT5M, FRY, ELOA3D, LHFPL5, ADCK2, USP27X, USP49, ZNF689, AC012508.2, SNORA80B, ATP5F1E, CEBPG, LOC124901582, RPN2, PTPRE, ENSG00000232696, ZKSCAN1, ENSG00000274173, CMTR1,
PALM2AKAP2, CHAC2, ABHD5, NUP133, SNHG19, DPM2, INPP5K, CTNNA1, C8orf33, FAM50B, PANX2, COPS7B, ENSG00000251357, EXOSC9, ZNF142, TPGS2, ZNF507, GNAI1, TIAM2, DLGAP1-AS6, ENSG00000279048, TRIOBP, STXBP4, OLA1, COMMD3,
C11orf96, PCBP1, CHCHD4, CDK14, ZCCHC4, DNAJA3, ENSG00000265342, LRWD1, FER, NFKBIL1, FLYWCH1, ENSG00000169093, CLINT1, AC114956.3, NFX1, VPS37A, LUZP2, INHBA, ENSG00000273217, SDK1, SNX14, ENSG00000280177, EP400, NDUFC2-KCTD14, MRPS30-DT,
TTLL9, CNIH4, CIMAP3, ECI1, NFASC, KRT7, LDAF1, KEAP1, RARA, ITGA10, PIM1, ZDHHC14, LRSAM1, ECD, RNVU1-28, NDUFB1, ENSG00000120709, CADPS, VMP1, DISC1, AL109930.1, BLK, TOMM6, ZNF292, BIRC6,
SNTG2, ENSG00000268858, MAP6D1, MRPL20-AS1, WDR59, SEC23IP, ENSG00000283430, IRF1, GASK1B, SESN3, CXorf66, PICK1, LCN2, ENSG00000270775, SLC9A3-OT1, ZNF513, HOXB7, HNRNPDL, MORF4L1, LIN37, AC027801.1, LINC02299, FSAF1, ELL, SMURF1,
BICD1, PROK2, SWAP70, ENSG00000237004, SLC16A14, ZNF446, MRPS5, RNU6-563P, GTSE1, HEBP1, TPT1, CPEB4, UBE2D3, STK32B, DDX11L17, ENSG00000231328, BHLHE23, RTL6, SLC17A3, ELF3, ENSG00000242242, MYL6B, PDE6D, PCDHGA9, ENSG00000226330,
BCL2L2-PABPN1, LOC105370777, NODAL, ACP3, GALNT12, B4GALNT3, CSRP2, MOB3C, ENSG00000214659, NRSN1, WDR25, SMG5, MAP1B, EMC1-AS1, AC068672.1, CSH2, EPN2, RNA5SP89, ZNF546, CILP2, COA4, KAT6A, VDR, RAPGEF5, AC245884.8,
ANKRD12, ENSG00000260209, SH3RF2, ENSG00000258924, PICALM, FANCM, ALG11, TOP2B, TNFRSF10A-DT, CLPTM1, XRCC4, CEP41, BLOC1S6, SLC20A2, GTF2IP12, RNU4-41P, HNF4G, SYDE2, USP12, YIF1B, SPACA9, TRPT1, ENSG00000241859, ENSG00000196741, PLCB3,
RHBDL3, MIR4757, ARHGAP27, CUL3, KITLG, AL138885.2, NCSTN, ARRDC1, UGGT1, ADGRL1, SIN3A, TCF19, TMEM39B, PPP3CA-DT, ENSG00000235910, RARRES1, MAP2K7, COA1, ENSG00000238266, ZNF517, PLEKHM1, LYRM9, MIR4645, ENSG00000223799, C9orf43,
ZNF33B, ADGRA1, CYP27A1, LPCAT3, KRABD3, CABP1-DT, ZNF512B, ENSG00000269026, USPL1, ZNF133, ZNF324B, MT-TL1, TXLNG, RASAL2-AS1, ENSG00000279742, PIBF1, ENSG00000260702, ID1, FENDRR, WDFY1, GNA14-AS1, PCDHA4, KRT10, AL117332.1, TSLP,
PHF19, TMEM39A, CCDC134, MRPL11, BEND3, KATNB1, ITGA7, LINC00850, HAPLN2, SARM1, TAF9B, N4BP2L2, PRAF2, ENSG00000244619, CYTOR, ANAPC4, NFE2, EFNB2, TIMM9, ATP1B1, AL137798.2, NDUFA12, AC004908.2, TPM2, CFAP144,
PHLDB2, INTS7, NOC2L, AC046143.2, ENSG00000271150, HTR1B, PTPRG, LINC02614, OSCAR, UTP6, RAP2A, PDP2, SLC6A6, NXN, GRIK1-AS3, RRP15, RPTOR, EXD1
